Organism: Homo sapiens
Source: Harmonizome dataset ENCODE Transcription Factor Binding Site Profiles (part 2 of 3)
Set type: transcription factor binding site profile
Association: gene-transcription factor binding site profile associations by binding of transcription factor near transcription start site of gene in cell line
Measurement: transcription factor DNA-binding by ChIP-seq

Genes, continued:
HEATR5A, HEATR6, HEBP2, HECW2, HEG1, HELQ, HELZ, HELZ2, HEPACAM, HEPACAM2, HERC5, HERC6, HES1, HES3, HES4, HES6, HEXD, HEXIM2, HEYL, HFE, HGFAC, HGSNAT, HHEX, HIBADH, HIBCH,
HIC1, HIF1AN, HIGD1C, HIGD2B, HILPDA, HINT1, HINT2, HINT3, HIP1R, HIPK1, HIPK2, HIPK3, HIRA, HJV, HLA-H, HLA-L, HLCS, HM13, HMBOX1, HMCN1, HMGA1, HMGB3P1, HMGCR, HMGN2, HMGN3,
HMGN4, HMGXB3, HMMR, HMOX1, HMOX2, HMSD, HNF1A, HNF1A-AS1, HNF1B, HNRNPA1L2, HNRNPA2B1, HNRNPA3, HNRNPDL, HNRNPF, HNRNPH1, HNRNPH3, HNRNPK, HNRNPKP3, HNRNPL, HNRNPLL, HNRNPUL1, HOMER3, HOMEZ, HOOK2, HOXA10,
HOXA10-HOXA9, HOXA4, HOXA5, HOXA9, HOXB5, HOXC10, HOXD12, HPCA, HPCAL1, HPD, HPS6, HPX, HRK, HROB, HS1BP3, HS3ST1, HS3ST2, HS3ST3B1, HSBP1L1, HSCB, HSD17B1, HSD17B10, HSD17B11, HSD17B14, HSD17B4,
HSD17B6, HSD17B7, HSD3B7, HSD52, HSDL1, HSF2, HSP90AB1, HSPA13, HSPA2, HSPA4, HSPA4L, HSPA5, HSPB7, HSPB9, HTR1A, HTR1E, HTR3B, HTR7, HTRA4, HTT, HTT-AS, HUNK, HYAL2, HYAL3, HYCC1,
HYCC2, HYKK, HYOU1, IAH1, IARS1, IBA57, ICA1L, ICAM1, ICOSLG, IDE, IDH1, IDH3G, IDI1, IDS, IDUA, IER2, IER3, IFFO1, IFI35, IFI6, IFIH1, IFITM2, IFITM3, IFITM5, IFNAR1,
IFNAR2, IFNB1, IFNG, IFNGR1, IFNW1, IFRD1, IFT172, IFT22, IFT38, IFT46, IFT74, IGBP1, IGF1R, IGF2, IGF2BP3, IGF2R, IGFBP1, IGFBP3, IGFBP4, IGFBP5, IGFBP6, IGFLR1, IGSF11, IGSF22, IGSF9,
IKBIP, IKBKE, IKZF3, IL12A, IL12B, IL13RA2, IL17D, IL17RB, IL17RC, IL17RE, IL17REL, IL19, IL1RAP, IL1RAPL2, IL20, IL27, IL27RA, IL2RB, IL36B, IL36R, IL40, IL6, IL6R, IL6ST, IL7,
ILF2, ILF3, ILK, IMMP2L, IMMT, IMP3, IMP4, IMPA2, IMPDH2, INAVA, INCENP, ING2, ING5, INHBC, INHBE, INIP, INKA1, INKA2, INO80, INO80B, INO80B-WBP1, INO80D, INPP1, INPP4A, INPP4B,
INPP5A, INPP5D, INPP5K, INSIG2, INSL6, INSM1, INSM2, INSR, INSRR, INSYN2B, INTS1, INTS10, INTS14, INTS15, INTS7, INTS8, INTS9, IPO13, IPO7, IPO8, IPO9, IQCE, IQCK, IQCN, IQGAP2,
IRAG1-AS1, IRAK1, IRAK1BP1, IRAK2, IRAK4, IREB2, IRF1, IRF2BP2, IRF3, IRF9, IRGM, IRGQ, IRS1, IRX3, IRX6, ISCA2, ISCU, ISG15, ISG20, ISG20L2, ISLR2, ISOC1, ISOC2, IST1, ISX,
ISY1, ISY1-RAB43, ITFG1, ITFG2, ITGA1, ITGA10, ITGA2, ITGA3, ITGA4, ITGA6, ITGA8, ITGA9, ITGAE, ITGB1BP1, ITGB2, ITGB3, ITGB3BP, ITGB8, ITIH5, ITLN1, ITLN2, ITM2B, ITM2C, ITPK1, ITPKA,
ITPR1, ITPR2, ITPRID2, IVNS1ABP, IWS1, IZUMO4, JADE1, JADE2, JADE3, JAG1, JAG2, JAK1, JAK2, JKAMP, JMJD6, JMJD8, JPH1, JRK, JUN, JUP, KAAG1, KANK1, KANK2, KAT2B, KAT5,
KAT6B, KATNA1, KATNB1, KATNBL1, KAZALD1, KBTBD13, KBTBD3, KCNA2, KCNA7, KCNB1, KCNC1, KCND1, KCND2, KCNE1, KCNF1, KCNG3, KCNH1, KCNH3, KCNH4, KCNIP2, KCNJ11, KCNJ18, KCNJ2, KCNJ5-AS1, KCNJ6,
KCNJ8, KCNK12, KCNK13, KCNK15, KCNK5, KCNK7, KCNMB4, KCNN4, KCNQ1DN, KCNQ1OT1, KCNQ3, KCNQ4, KCNS3, KCNT1, KCTD11, KCTD12, KCTD15, KCTD18, KCTD19, KCTD20, KCTD21, KCTD6, KCTD8, KDELR1, KDELR3,
KDF1, KDM1A, KDM1B, KDM2B, KDM3B, KDM5C, KDM6B, KDM7A, KGD4, KHDC4, KHK, KHNYN, KHSRP, KIAA0040, KIAA0513, KIAA1143, KIAA1191, KIAA1328, KIAA1549L, KIAA1671, KIF11, KIF13A, KIF14, KIF15, KIF16B,
KIF1B, KIF20A, KIF20B, KIF21A, KIF21B, KIF22, KIF26A, KIF26B, KIF27, KIF3C, KIF5A, KIF5B, KIF9, KIFAP3, KIFBP, KIFC2, KIFC3, KIRREL1, KIRREL3-AS3, KISS1R, KIT, KITLG, KIZ, KL, KLC2,
KLC3, KLF1, KLF16, KLF5, KLF7, KLHDC10, KLHDC8B, KLHDC9, KLHL11, KLHL12, KLHL18, KLHL21, KLHL22, KLHL23, KLHL26, KLHL27, KLHL3, KLHL30, KLHL35, KLHL42, KLHL5, KLHL8, KLHL9, KLK10, KLLN,
KLRC4, KLRC4-KLRK1, KMO, KMT2A, KMT2D, KMT2E, KMT5B, KMT5C, KNOP1, KPNA3, KPNA6, KPTN, KRABD3, KRABD5, KREMEN2, KRI1, KRIT1, KRT15, KRT18, KRT19, KRT20, KRT8, KRT82, KRT8P41, KRTAP10-12,
KRTAP10-4, KRTAP5-10, KRTAP5-5, KRTAP7-1, KRTCAP2, KRTCAP3, KYNU, L2HGDH, L3HYPDH, LACTB, LACTB2, LAD1, LAMA5, LAMB2, LAMB3, LAMC1, LAMC3, LAMTOR1, LAMTOR2, LANCL2, LAPTM4A, LAPTM4B, LAPTM5, LARP1, LARP1B,
LARP6, LARP7, LASP1, LATS2, LBX2, LCA5L, LCAT, LCE1F, LCE3A, LCLAT1, LCN10, LCN2, LCN8, LCOR, LCORL, LCTL, LDAF1, LDB1, LDHB, LDHC, LDHD, LDLR, LDLRAD1, LEAP2, LEMD1,
LENEP, LENG1, LENG8, LENG9, LEO1, LETM2, LETMD1, LGALS3BP, LGI1, LGI2, LGI4, LGR6, LHB, LHFPL2, LHFPL7, LHPP, LIAS, LIAT1, LIG3, LIMCH1, LIMD1, LIME1, LIMK2, LIN54, LIN7A,
LIN7B, LIN7C, LINC00102, LINC00111, LINC00112, LINC00160, LINC00207, LINC00226, LINC00229, LINC00242, LINC00254, LINC00272, LINC00273, LINC00313, LINC00324, LINC00339, LINC00421, LINC00460, LINC00466, LINC00475, LINC00482, LINC00487, LINC00494, LINC00518, LINC00525,
LINC00574, LINC00596, LINC00612, LINC00652, LINC01011, LINC01121, LINC01465, LINC01550, LINC01551, LINC01588, LINC01600, LINC01621, LINC01963, LINC02210, LINC02389, LINC02716, LINC02870, LINC02875, LINC02897, LINC02902, LINC02908, LINC02913, LINC03040, LINC03042, LINGO1,
LIPT1, LIX1, LKAAEAR1, LLGL2, LMBR1, LMBR1L, LMBRD1, LMNB1, LMNTD2, LMO1, LMOD1, LMOD3, LMTK2, LNPEP, LNX2, LOC100128076, LOC100128164, LOC100128239, LOC100128531, LOC100128993, LOC100129361, LOC100129518, LOC100130357, LOC100130417, LOC100130950,
LOC100130987, LOC100131496, LOC100131655, LOC100132111, LOC100132352, LOC100132356, LOC100133286, LOC100190940, LOC100268168, LOC100270804, LOC100287042, LOC100288069, LOC100288181, LOC100288814, LOC100288846, LOC100289473, LOC100289561, LOC100289656, LOC100294362, LOC100379224, LOC100499194, LOC100505478, LOC100505549, LOC100505622, LOC100505658,
LOC100505666, LOC100505978, LOC100506368, LOC100506474, LOC100506746, LOC100507140, LOC100507194, LOC100507250, LOC100507373, LOC100507462, LOC100507501, LOC100507577, LOC100507600, LOC100630918, LOC100630923, LOC100652770, LOC113230, LOC115110, LOC145783, LOC148413, LOC148709, LOC150776, LOC150935, LOC153684, LOC154449,
LOC154761, LOC200772, LOC253044, LOC256880, LOC283194, LOC283335, LOC283731, LOC284009, LOC284080, LOC284294, LOC284632, LOC284837, LOC284950, LOC285626, LOC285740, LOC285847, LOC286190, LOC339568, LOC339593, LOC339803, LOC344967, LOC389247, LOC391322, LOC439994, LOC440028,
LOC440117, LOC440600, LOC440700, LOC63930, LOC642236, LOC642852, LOC643542, LOC644656, LOC644838, LOC645513, LOC646903, LOC646938, LOC648691, LOC648987, LOC653486, LOC727710, LOC727896, LOC728084, LOC728730, LOC728743, LOC728752, LOC729609, LOC729966, LOC729970, LOC730101,
LOC730102, LOC730668, LOC81691, LOC90784, LOC91450, LOC93622, LOH12CR2, LONP1, LOX, LOXHD1, LOXL1, LPA, LPAR1, LPCAT3, LPCAT4, LPGAT1, LPIN3, LPP, LPP-AS2, LPXN, LRATD1, LRCH1, LRFN2, LRIF1, LRIG1,
LRIG2, LRP1, LRP10, LRP11, LRP4, LRP5L, LRP8, LRRC1, LRRC10B, LRRC14, LRRC15, LRRC2, LRRC3, LRRC34, LRRC36, LRRC37A3, LRRC3C, LRRC41, LRRC46, LRRC49, LRRC4C, LRRC58, LRRC59, LRRC61, LRRC71,
LRRC75B, LRRFIP2, LRRK1, LRRN3, LRRTM3, LSG1, LSM11, LSM14A, LSM14B, LSM4, LSMEM1, LSR, LSS, LTB4R2, LTBP1, LTBP2, LTBR, LUC7L2, LURAP1L, LXN, LYL1, LYPD3, LYPD6, LYPD6B, LYRM1,
LYRM4, LYRM9, LYSET, LYSMD3, LYST, LZIC, LZTR1, LZTS2, LZTS3, M6PR, MAB21L4, MACC1, MACF1, MACROH2A2, MAD2L1, MAD2L2, MADCAM1, MADD, MAF, MAF1, MAFA, MAFB, MAFG, MAFG-AS1, MAGEA8,
MAGEB2, MAGED1, MAGEH1, MAGEL2, MAGI1, MAGIX, MAIP1, MALL, MAML2, MAMSTR, MAN1A1, MAN1C1, MAN2A1, MAN2A2, MAN2B2, MAN2C1, MANEAL, MANF, MANSC1, MAOA, MAP1LC3B, MAP1LC3C, MAP1S, MAP2, MAP2K1,
MAP2K7, MAP3K1, MAP3K13, MAP3K14, MAP3K15, MAP3K20, MAP3K3, MAP3K4, MAP3K5, MAP3K6, MAP3K8, MAP4K3, MAP4K4, MAP4K5, MAP7, MAPK1, MAPK11, MAPK13, MAPK14, MAPK1IP1L, MAPK3, MAPK8IP3, MAPK9, MAPKAPK3, MAPKBP1,
MAPRE1, MAPT, MARCHF2, MARCHF3, MARCHF5, MARCHF7, MARCHF9, MARCKS, MARCKSL1, MARF1, MARK1, MARK2, MARK2P9, MARK3, MARS1, MARS2, MARVELD2, MASP1, MAST1, MASTL, MAT1A, MAT2A, MAT2B, MATCAP1, MATN1,
MATN2, MATN4, MAU2, MAVS, MAX, MAZ, MB, MBD1, MBD2, MBD3, MBD5, MBD6, MBLAC2, MBNL2, MBNL3, MBOAT4, MBOAT7, MBP, MBTPS1, MC1R, MC3R, MC5R, MCCD1, MCEMP1, MCF2L,
MCF2L-AS1, MCFD2, MCHR1, MCIDAS, MCM10, MCM3, MCM3AP, MCM3AP-AS1, MCM9, MCMBP, MCTP1, MCTS2, MDC1, MDM2, MDN1, MDP1, MEAF6, MEAK7, MECOM, MECR, MED11, MED12L, MED13, MED13L, MED14,
MED17, MED20, MED23, MED29, MED31, MED4, MEF2D, MEGF10, MEGF11, MEGF8, MELTF, MELTF-AS1, MEMO1, MEPE, MERTK, MESD, MESP1, MESP2, MEST, MET, METAP1, METAP1D, METRN, METRNL, METTL17,
METTL21A, METTL23, METTL25, METTL27, METTL2A, METTL2B, METTL3, METTL5, METTL6, METTL8, METTL9, MEX3B, MEX3C, MFF, MFHAS1, MFNG, MFSD11, MFSD8, MGA, MGARP, MGAT2, MGAT4B, MGAT5B, MGC12916, MGC16025,
MGC16275, MGC72080, MGRN1, MIA2, MICAL1, MICAL2, MICAL3, MICALL1, MICALL2, MID1IP1, MIDEAS, MIDN, MIEF1, MIEN1, MIER1, MIF, MIF4GD, MIGA2, MIMS2, MINAR1, MINDY1, MINDY2, MINPP1, MIOX, MIPEP,
MIPOL1, MIR1-1, MIR1-1HG, MIR100HG, MIR101-1, MIR101-2, MIR1180, MIR1181, MIR122, MIR1224, MIR1226, MIR1234, MIR1238, MIR124-3, MIR1243, MIR1245A, MIR1245B, MIR1252, MIR125B1, MIR126, MIR1260B, MIR129-1, MIR1306, MIR130A, MIR1322,
MIR1323, MIR1324, MIR138-1, MIR141, MIR142, MIR143, MIR145, MIR148A, MIR148B, MIR152, MIR153-1, MIR1538, MIR17, MIR17HG, MIR181C, MIR184, MIR188, MIR18A, MIR1908, MIR191, MIR1915, MIR1915HG, MIR193A, MIR197, MIR19A,
MIR200C, MIR202, MIR20A, MIR21, MIR211, MIR2116, MIR22, MIR2276, MIR2277, MIR2278, MIR23A, MIR23AHG, MIR24-1, MIR24-2, MIR25, MIR26A1, MIR27A, MIR2861, MIR29A, MIR3074, MIR3124, MIR3128, MIR3130-1, MIR3130-2, MIR3131,
MIR3148, MIR3153, MIR3155A, MIR3155B, MIR3158-1, MIR3158-2, MIR3176, MIR3185, MIR3189, MIR3193, MIR3196, MIR3198-2, MIR3199-1, MIR3199-2, MIR3200, MIR3201, MIR320B1, MIR330, MIR33B, MIR345, MIR3591, MIR3613, MIR3614, MIR3615, MIR3618,
MIR3622A, MIR3622B, MIR3648-1, MIR3651, MIR3654, MIR3656, MIR3659, MIR365A, MIR3661, MIR3663, MIR3678, MIR3684, MIR3687-1, MIR373, MIR375, MIR3907, MIR3911, MIR3913-1, MIR3913-2, MIR3925, MIR3935, MIR3939, MIR3940, MIR3960, MIR3976,
MIR425, MIR4253, MIR4254, MIR4258, MIR4262, MIR4273, MIR4274, MIR4291, MIR4295, MIR4309, MIR4317, MIR4322, MIR4323, MIR4324, MIR4420, MIR4436A, MIR4439, MIR4440, MIR4443, MIR4467, MIR4483, MIR4488, MIR449A, MIR449B, MIR449C,
MIR4500HG, MIR4505, MIR4513, MIR4514, MIR4515, MIR4519, MIR4521, MIR4531, MIR4536-1, MIR4638, MIR4645, MIR4647, MIR4649, MIR4652, MIR4655, MIR4658, MIR4664, MIR4666A, MIR4672, MIR4677, MIR4678, MIR4683, MIR4686, MIR4687, MIR4690,
MIR4695, MIR4707, MIR4709, MIR4712, MIR4724, MIR4729, MIR4734, MIR4738, MIR4739, MIR4740, MIR4743, MIR4754, MIR4761, MIR4767, MIR4777, MIR4779, MIR4780, MIR4781, MIR4782, MIR4784, MIR4787, MIR484, MIR532, MIR548A2, MIR548AI,
MIR548W, MIR549A, MIR564, MIR567, MIR578, MIR589, MIR601, MIR611, MIR614, MIR615, MIR618, MIR629, MIR630, MIR636, MIR638, MIR646HG, MIR663A, MIR663B, MIR708, MIR718, MIR759, MIR760, MIR762, MIR769, MIR770,
MIR9-1, MIR9-2HG, MIR92B, MIR93, MIR937, MIR942, MIRLET7I, MIS18BP1, MISO1, MITD1, MIX23, MIXL1, MKNK1, MKNK2, MKS1, MLF2, MLH1, MLKL, MLLT1, MLLT10, MLLT10P1, MLLT11, MLLT6, MLNR, MLX,
MMAA, MMACHC, MMEL1, MMGT1, MMP10, MMP11, MMP14, MMP16, MND1, MNMIP1, MOAP1, MOB1A, MOB1B, MOB3A, MOB3B, MOCOS, MOGAT1, MOGAT2, MOGS, MON1A, MORC2, MORC2-AS1, MORC4, MORF4L1, MORF4L2,
MORN3, MORN4, MORN5, MOSMO, MOSPD3, MOV10, MPC1, MPG, MPLKIP, MPND, MPP2, MPP3, MPPED1, MPPED2, MPV17, MPV17L2, MPZL1, MPZL2, MRAS, MRE11, MREG, MRFAP1L1, MRGPRF, MRGPRG, MRGPRG-AS1,
MRGPRX4, MRI1, MRM1, MRM3, MRNIP, MROH8, MRPL1, MRPL10, MRPL11, MRPL12, MRPL13, MRPL14, MRPL16, MRPL17, MRPL23, MRPL30, MRPL34, MRPL36, MRPL38, MRPL39, MRPL4, MRPL40, MRPL41, MRPL42, MRPL42P5,
MRPL43, MRPL46, MRPL51, MRPL52, MRPL54, MRPL55, MRPL58, MRPS11, MRPS12, MRPS16, MRPS18C, MRPS2, MRPS27, MRPS28, MRPS30, MRPS31, MRPS33, MRPS34, MRPS6, MRPS7, MRRF, MS4A15, MS4A6E, MS4A8, MSANTD3,
MSH3, MSH6, MSI1, MSL3, MSRB1, MST1, MST1P2, MSX1, MT1DP, MT1E, MT1F, MT1IP, MT2A, MTARC1, MTBP, MTCH2, MTDH, MTERF1, MTERF2, MTF1, MTF2, MTFP1, MTFR1, MTFR1L, MTHFD1L,
MTHFD2, MTHFS, MTIF2, MTIF3, MTMR10, MTMR3, MTMR4, MTMR6, MTMR9, MTMR9LP, MTNR1A, MTOR, MTRES1, MTREX, MTRF1L, MTSS1, MTTP, MTUS1, MTX1, MUC1, MUC5B, MUCL1, MUCL3, MUS81, MUTYH,
MVB12A, MVP, MX2, MXD1, MXD3, MXI1, MYADM, MYBBP1A, MYC, MYCBP2, MYCL, MYCN, MYCNOS, MYD88, MYEOV, MYG1, MYH10, MYH14, MYH16, MYH7, MYH7B, MYH9, MYL12A, MYL12B, MYL6,
MYL6B, MYL9, MYLIP, MYLK4, MYMK, MYNN, MYO15B, MYO18A, MYO19, MYO1B, MYO1D, MYO1F, MYO1G, MYO1H, MYO3A, MYO5B, MYO5C, MYO7A, MYO7B, MYO9A, MYOCD, MYOD1, MYOF, MYOG, MYOM3,
MYORG, MYOZ2, MYOZ3, MYRF, MYSM1, MZF1, MZT2A, MZT2B, N4BP1, N4BP2, N4BP2L2, NAA15, NAA20, NAA35, NAA38, NAA40, NAA50, NAA80, NABP2, NADK, NADK2, NADSYN1, NAE1, NAGA, NAGK,
NALF1, NALF2, NANOS1, NANOS2, NANP, NANS, NAP1L1, NAPA, NAPB, NAPG, NASP, NAT10, NAT8, NAXD, NBL1, NBN, NBPF1, NBPF10, NBPF7P, NBR1, NBR2, NCAM2, NCAPD2, NCAPG2, NCBP1,
NCBP2, NCBP3, NCCRP1, NCEH1, NCKAP1, NCKIPSD, NCMAP, NCOA2, NCOA3, NCOA4, NCOA5, NCOA6, NCOA7, NCOR1, NCOR2, NCR2, NCR3LG1, NDC1, NDE1, NDRG1, NDRG3, NDRG4, NDST3, NDUFA10, NDUFA13,
NDUFA6, NDUFA7, NDUFA8, NDUFAB1, NDUFAF3, NDUFAF4, NDUFAF6, NDUFB11, NDUFB3, NDUFB6, NDUFB7, NDUFB9, NDUFC1, NDUFS2, NDUFS6, NDUFS7, NDUFV1, NDUFV2, NEAT1, NECAP2, NECTIN1, NECTIN2, NEDD4, NEDD4L, NEGR1,
NEK1, NEK5, NEK7, NEK8, NELFA, NEMF, NEO1, NES, NETO2, NEU1, NEU2, NEU4, NEURL2, NEURL3, NEURL4, NEXN, NFASC, NFAT5, NFATC2, NFATC3, NFATC4, NFE2L2, NFE2L3, NFIB, NFIL3,
NFIX, NFKB1, NFKB2, NFKBIA, NFKBIE, NFKBIL1, NFS1, NFU1, NFX1, NFYA, NGDN, NGEF, NGFR, NHEJ1, NHERF1, NHERF2, NHLRC1, NHLRC2, NHSL1, NHSL1-AS1, NHSL3, NIBAN2, NICN1, NID1, NIF3L1,
NIFK, NIP7, NIPAL1, NIPAL3, NIPBL, NIPSNAP2, NIT1, NKAIN2, NKAPD1, NKD1, NKD2, NKIRAS1, NKIRAS2, NKTR, NKX1-2, NKX2-1, NLE1, NLGN3, NLRP8, NLRX1, NMB, NME1, NME1-NME2, NME2, NME3,
NME4, NME9, NMNAT1, NMNAT3, NMRAL1, NMRK1, NMT2, NMUR1, NNAT, NOA1, NOAZFP, NOB1, NOC3L, NOG, NOL10, NOL11, NOL12, NOL3, NOL4, NOL4L, NOL7, NOL9, NOM1, NOMO1, NOMO2,
NOMO3, NONO, NOP10, NOP14, NOP53, NOP9, NOPCHAP1, NOTUM, NOXA1, NPAS2, NPAT, NPBWR1, NPC1, NPC1L1, NPC2, NPDC1, NPFF, NPHP3, NPHP3-ACAD11, NPHP3-AS1, NPHS1, NPM2, NPNT, NPPA, NPPA-AS1,
NPPB, NPPC, NPR1, NPR2, NPR3, NPRL2, NPRL3, NPTX1, NPTXR, NPY1R, NPY2R, NPY4R, NQO2, NR0B1, NR0B2, NR1H3, NR1I2, NR2C1, NR2C2AP, NR2F1, NR2F2, NR4A1, NR4A3, NR5A1, NR6A1,
NRARP, NRBF2, NRBP1, NRF1, NRG2, NRGN, NRIP1, NRN1, NRN1L, NRP1, NRTN, NRXN2, NSA2, NSFL1C, NSG1, NSG2, NSMAF, NSMCE1, NSMCE2, NSMCE4A, NSUN4, NT5C, NT5C1A, NT5DC1, NTAN1,
NTAQ1, NTHL1, NTMT1, NTN4, NTRK1, NTRK2, NTRK3, NTS, NTSR1, NUAK2, NUCB1, NUDCD2, NUDCD3, NUDT15, NUDT16L1, NUDT17, NUDT18, NUDT19, NUDT22, NUDT3, NUDT5, NUDT7, NUDT8, NUDT9, NUFIP1,
NUGGC, NUMB, NUP107, NUP153, NUP160, NUP205, NUP210, NUP210P1, NUP37, NUP43, NUP85, NUS1, NUSAP1, NWD1, NXF1, NXN, NXPH1, NXPH3, NXT1, NYAP1, OAF, OARD1, OAS2, OAT, OBI1,
OC90, OCA2, OCIAD2, OCLN, OCRL, OCSTAMP, ODAD1, ODAD3, ODAD4, ODAPH, ODC1, ODR4, OGFOD3, OGFR, OGT, OIP5, OIP5-AS1, OLFML2A, OLFML2B, OLFML3, OLMALINC, OMA1, OMP, OPA1, OPN5,
OPTN, OR11G2, OR1E2, OR2A14, OR2A25, OR2C3, OR2T1, OR3A4P, OR4K2, OR4N2, OR4N5, OR4S1, OR51I2, ORAI1, ORAI3, ORC1, ORC2, ORC4, ORC6, OS9, OSBPL10, OSBPL2, OSBPL3, OSBPL6, OSBPL7,
OSBPL8, OSER1, OSGEPL1, OSGIN1, OSMR, OSR1, OSTF1, OTOP2, OTOR, OTUD3, OTUD4, OTULIN, OVCA2, OXCT2, OXLD1, OXR1, OXT, OXTR, P2RX4, P2RY11, P2RY13, P2RY2, P2RY8, P3H1, P3H2,
P3H3, P3H4, P4HA1, P4HA2, P4HTM, PABIR1, PABPC1, PABPC1L, PABPC4, PACC1, PACS1, PACSIN2, PADI2, PADI6, PAF1, PAFAH1B2, PAFAH2, PAGR1, PAH, PAICS, PAIP1, PAIP2, PAK1, PAK1IP1, PAK6,
PAK6-AS1, PALB2, PALM3, PALMD, PAN2, PANK1, PANK2, PAPOLA, PAPPA, PAQR4, PAQR8, PARK7, PARL, PARM1, PARP1, PARP10, PARP14, PARP16, PARP2, PARP3, PARPBP, PARVA, PASK, PATZ1, PAWR,
PAX2, PAX5, PAX9, PAXBP1, PAXIP1, PBLD, PBXIP1, PC, PCBD2, PCBP1, PCBP1-AS1, PCBP2, PCBP3, PCCB, PCDH1, PCDH12, PCDH15, PCDHA1, PCDHA10, PCDHA11, PCDHA13, PCDHA2, PCDHA3, PCDHA4, PCDHA5,
PCDHA6, PCDHA7, PCDHA8, PCDHB10, PCDHB11, PCDHB12, PCDHB13, PCDHB14, PCDHB15, PCDHB16, PCDHB17P, PCDHB18P, PCDHB2, PCDHB3, PCDHB4, PCDHB5, PCDHB6, PCDHB7, PCDHB8, PCDHB9, PCDHGA1, PCDHGA10, PCDHGA11, PCDHGA12, PCDHGA2,
PCDHGA3, PCDHGA4, PCDHGA6, PCDHGA7, PCDHGA8, PCDHGA9, PCDHGB1, PCDHGB2, PCDHGB4, PCDHGB6, PCDHGB7, PCDHGC3, PCGEM1, PCGF1, PCGF2, PCGF6, PCIF1, PCK2, PCLAF, PCM1, PCMTD2, PCNA, PCNAP1, PCNP, PCNT,
PCNX1, PCOLCE, PCOTH, PCP4, PCSK1, PCSK1N, PCSK5, PCSK7, PCTP, PDAP1, PDCD1, PDCD11, PDCD2, PDCD4, PDCL3, PDE11A, PDE3B, PDE4A, PDE4DIP, PDE5A, PDE6B, PDE8A, PDE9A, PDGFC, PDGFD,
PDGFRA, PDGFRB, PDGFRL, PDIA6, PDK2, PDLIM1, PDLIM2, PDLIM7, PDRG1, PDS5A, PDS5B, PDSS2, PDXK, PDZD7, PDZD9, PEAR1, PEDS1, PEDS1-UBE2V1, PEG10, PELI1, PELO, PENK, PER2, PER3, PERM1,
PERP, PES1, PEX1, PEX10, PEX12, PEX13, PEX26, PEX5, PFDN2, PFDN4, PFKFB4, PFKL, PFN2, PGAM1, PGAP3, PGBD1, PGBD2, PGCKA1, PGF, PGLS, PGLYRP1, PGLYRP2, PGM2L1, PGP, PGPEP1,
PGRMC2, PHACTR3, PHACTR4, PHAX, PHC1, PHETA1, PHETA2, PHF1, PHF11, PHF19, PHF5A, PHF7, PHKA2, PHKB, PHKG1, PHLDA1, PHLDA2, PHLDB1, PHLDB3, PHLPP1, PHOSPHO2, PHOSPHO2-KLHL23, PHTF2, PHYHIP, PI4K2B,
PICSAR, PIERCE1, PIEZO1, PIGB, PIGC, PIGF, PIGH, PIGL, PIGM, PIGN, PIGO, PIGP, PIGS, PIGU, PIGV, PIGW, PIGZ, PIH1D2, PIK3AP1, PIK3CA, PIK3IP1, PIK3R1, PIK3R2, PILRA, PIM1,
PIM2, PIN1, PINK1, PINX1, PIP4K2B, PIP5K1B, PIP5K1C, PIPOX, PIR, PISD, PITPNA, PITPNB, PITPNC1, PITPNM1, PJA2, PKHD1, PKIG, PKN1, PKN2, PKN3, PKNOX2, PKP2, PKP4, PLA2G12B, PLA2G2E,
PLA2G3, PLA2G4D, PLA2G4F, PLA2G6, PLA2G7, PLAA, PLAAT4, PLAGL1, PLAGL2, PLAU, PLAUR, PLBD2, PLCB1, PLCB2, PLCB3, PLCD3, PLCE1, PLCL1, PLCL2, PLCXD2, PLD2, PLEC, PLEKHA2, PLEKHA3, PLEKHA4,
PLEKHA5, PLEKHA7, PLEKHA8, PLEKHA8P1, PLEKHB2, PLEKHG1, PLEKHG2, PLEKHG4, PLEKHH3, PLEKHJ1, PLGRKT, PLK1, PLK2, PLK3, PLK4, PLLP, PLOD2, PLOD3, PLPP3, PLPP6, PLPPR1, PLRG1, PLSCR3, PLXDC1, PLXNA2,
PLXNB3, PLXNC1, PMM2, PMPCB, PMS2, PMS2P3, PMS2P4, PMVK, PNCK, PNISR, PNKD, PNMT, PNN, PNO1, PNOC, PNPLA3, PNPLA4, PNPLA6, PNPLA7, PNRC2, POC1A, POC1B, POC1B-GALNT4, POFUT1, POFUT3,
POGK, POGLUT2, POLA1, POLD4, POLDIP3, POLG2, POLH, POLI, POLM, POLQ, POLR1A, POLR1B, POLR1C, POLR1D, POLR1F, POLR1G, POLR1H, POLR2A, POLR2C, POLR2D, POLR2H, POLR2J, POLR2J2, POLR2J3, POLR2J4,
POLR3A, POLR3B, POLR3E, POLR3G, POLR3GL, POLR3H, POLR3K, POM121L2, POMK, POMP, POMT1, POMT2, PON3, POP1, POP7, POPDC1, POU2AF3, POU2F1, POU2F2, POU2F3, POU3F2, POU4F1, POU5F2, POU6F1, PPA1,
PPA2, PPARD, PPARG, PPAT, PPBPP2, PPCS, PPDPF, PPFIA4, PPFIBP1, PPFIBP2, PPIA, PPIB, PPIF, PPIH, PPIL1, PPIL3, PPIL4, PPIL6, PPL, PPM1D, PPM1F, PPM1G, PPM1H, PPM1J, PPM1K,
PPME1, PPOX, PPP1CB, PPP1R14B, PPP1R15B, PPP1R21, PPP1R26, PPP1R3B, PPP1R3C, PPP1R3D, PPP1R3E, PPP1R42, PPP1R7, PPP1R9A, PPP1R9B, PPP2CA, PPP2CB, PPP2R2A, PPP2R3C, PPP2R5A, PPP2R5E, PPP3CA, PPP3CA-DT, PPP3R1, PPP3R2,
PPP4R2, PPP4R3B, PPP5C, PPP6C, PPP6R2, PPRC1, PPY, PPY2P, PRAC2, PRADC1, PRAF2, PRAME, PRAP1, PRCC, PRCD, PRCP, PRDM1, PRDM13, PRDM16, PRDM4, PRDM8, PRDM9, PRDX1, PRDX3, PRDX5,
PREB, PRECSIT, PRELID2, PREP, PRH1-PRR4, PRICKLE1, PRICKLE3, PRICKLE4, PRIM2, PRIMA1, PRIMPOL, PRKAA1, PRKAB1, PRKAB2, PRKAG1, PRKAR1A, PRKCA, PRKCD, PRKCE, PRKCG, PRKCI, PRKCQ, PRKCSH, PRKCZ, PRKRIP1

Gene list: CTCF_HepG2_hg19_1
